# Cerebrofacioarticular syndrome

Organism: Homo sapiens
Source: Orphanet rare diseases and associated genes

Cerebrofacioarticular syndrome is a rare multiple congenital anomalies syndrome characterized by mild to severe intellectual disability, a distinctive facial gestalt (blepharophimosis, maxillary hypoplasia, telecanthus, microtia and atresia of the external auditory meatus) as well as skeletal and articular abnormalities (e.g. camptodactyly of the fingers, cutaneous syndactyly, talipes equinovarus, flexion contractures of the proximal interphalangeal joints, hip or elbow subluxation, joint laxity). Affected individuals also present neonatal hypotonia, variable respiratory manifestations, chronic feeding difficulties and gray matter heterotopia.

Associated genes (2):
- FAT4 (FAT atypical cadherin 4): disease-causing germline mutation(s), PMID:24056717
- DCHS1 (dachsous cadherin-related 1): disease-causing germline mutation(s), PMID:24056717

Identifier: ORPHA:314679
Parent terms: is a Multiple congenital anomalies/dysmorphic syndrome-intellectual disability; is a Genetic multiple congenital anomalies/dysmorphic syndrome-intellectual disability
